SKP2 (S-phase kinase associated protein 2)
Homo sapiens, GTRD 20.06

Method: at least one ChIP-seq meta-cluster of the factor in the promoter, -1000 to +100 bp from the transcription start site

Bound genes (80):
SLC7A8 MIR200C BLM RN7SL443P SCRT2 ENSG00000278944 ENSG00000239809 B4GALNT3 UTP6 TM4SF1-AS1 ENSG00000237639 ENSG00000262561 C10orf90 NOP53-AS1 ZNF146 MIR141 TM4SF1 ENSG00000250923 ZNF540 SCAP TTYH1 ENSG00000246889 CPLX1 AL450267.1 PHF19
ENSG00000166984 FAM3D RSPO4 BCL7C TTLL8 AHNAK STXBP2 TMEM108 TMCO5A GABBR1 ENSG00000204011 CTF1 TMEM79 ZNF446 ZNF571 AC016700.3 ENPP6 COPS9 SLC26A6 MIR200CHG LTAP1 LINC00922 RNF222 SPAG7 ENSG00000272647
ENSG00000224367 MIR342 ENSG00000237940 ZNF655 SNORD118 LINC01613 GPBAR1 GLRA1 XG PIANP CLK2 ITIH1 UBAP2L AC135048.2 KASH5 PALM3 ZNF331 ATXN2L PCBP1-AS1 ENSG00000199831 DPF2 YIF1B LINC02846 ZNF565 C3orf70
CRY1 NUDT5 ENSG00000270299 MKLN1 SLC14A1
